GO term: regulation of hormone biosynthetic process
Species: Sus scrofa
Database: Gene Ontology annotations
Description: Any process that modulates the frequency, rate or extent of the chemical reactions and pathways resulting in the formation of hormones.
Identifier: GO:0046885
Synonyms: regulation of hormone anabolism; regulation of hormone biosynthesis; regulation of hormone formation; regulation of hormone synthesis
Parent terms: is a regulation of biosynthetic process; is a regulation of hormone metabolic process
Regulates: regulates hormone biosynthetic process
Child terms with annotated genes: negative regulation of hormone biosynthetic process (3); positive regulation of hormone biosynthetic process (5); regulation of steroid hormone biosynthetic process (7); regulation of estrogen biosynthetic process (1); regulation of progesterone biosynthetic process (3)
Aspect: biological process
Evidence codes: IEA electronic annotation

Genes annotated directly (1):
- STC2 (stanniocalcin 2): involved in, IEA

Further genes annotated to more specific terms (11):
HIF1A CLCN2 BMP2 EGR1 F1RTW1 BMP6 H6PD MC2R ARNT DGKQ PRL
